Gene set: Sulfite oxidase deficiency due to molybdenum cofactor deficiency type A ORPHA:308386
Species: Homo sapiens
Database: Enrichr library Orphanet Augmented 2021
Set type: genes associated with a disease
Resource: http://www.orphadata.org/

Genes (101):
- NUAK1 (NUAK family kinase 1)
- SNX7 (sorting nexin 7)
- FSTL1 (follistatin like 1)
- PRICKLE2 (prickle planar cell polarity protein 2)
- LARP6 (La ribonucleoprotein 6, translational regulator)
- DOCK1 (dedicator of cytokinesis 1)
- ADGRL2 (adhesion G protein-coupled receptor L2)
- FKBP10 (FKBP prolyl isomerase 10)
- MOCS1 (molybdenum cofactor synthesis 1)
- TJP1 (tight junction protein 1)
- PDZRN3 (PDZ domain containing ring finger 3)
- PTPRU (protein tyrosine phosphatase receptor type U)
- PARD3B (par-3 family cell polarity regulator beta)
- KIAA1217 (KIAA1217)
- TSPAN9 (tetraspanin 9)
- FLNC (filamin C)
- LIFR (LIF receptor subunit alpha)
- RAI14 (retinoic acid induced 14)
- KIRREL1 (kirre like nephrin family adhesion molecule 1)
- KHDRBS3 (KH RNA binding domain containing, signal transduction associated 3)
- TEAD1 (TEA domain transcription factor 1)
- ASAP3 (ArfGAP with SH3 domain, ankyrin repeat and PH domain 3)
- SLIT2 (slit guidance ligand 2)
- TUSC3 (tumor suppressor candidate 3)
- LAMB2 (laminin subunit beta 2)
- PTPRF (protein tyrosine phosphatase receptor type F)
- SMO (smoothened, frizzled class receptor)
- PRKD1 (protein kinase D1)
- UNC13B (unc-13 homolog B)
- SHC2 (SHC adaptor protein 2)
- GPRASP2 (G protein-coupled receptor associated sorting protein 2)
- KCNJ8 (potassium inwardly rectifying channel subfamily J member 8)
- COL5A2 (collagen type V alpha 2 chain)
- PFN2 (profilin 2)
- CNN3 (calponin 3)
- BCAR1 (BCAR1 scaffold protein, Cas family member)
- HSPA12A (heat shock protein family A (Hsp70) member 12A)
- CDC42BPA (CDC42 binding protein kinase alpha)
- DIP2C (DIP2 acetate--CoA ligase C (putative))
- GNA11 (G protein subunit alpha 11)
- NCKAP1 (NCK associated protein 1)
- CPE (carboxypeptidase E)
- ADCY6 (adenylate cyclase 6)
- VWA1 (von Willebrand factor A domain containing 1)
- LMOD1 (leiomodin 1)
- FAT1 (FAT atypical cadherin 1)
- NR2F2 (nuclear receptor subfamily 2 group F member 2)
- DAB2IP (DAB2 interacting protein)
- CASKIN2 (CASK interacting protein 2)
- AMOTL2 (angiomotin like 2)
- MAGI1 (membrane associated guanylate kinase, WW and PDZ domain containing 1)
- PARVA (parvin alpha)
- BOK (BCL2 family apoptosis regulator BOK)
- GNG12 (G protein subunit gamma 12)
- CAP2 (cyclase associated actin cytoskeleton regulatory protein 2)
- ERRFI1 (ERBB receptor feedback inhibitor 1)
- FERMT2 (FERM domain containing kindlin 2)
- ARHGEF25 (Rho guanine nucleotide exchange factor 25)
- NES (nestin)
- FBXL7 (F-box and leucine rich repeat protein 7)
- DDAH1 (dimethylarginine dimethylaminohydrolase 1)
- OBSL1 (obscurin like cytoskeletal adaptor 1)
- IGFBP5 (insulin like growth factor binding protein 5)
- PTPN21 (protein tyrosine phosphatase non-receptor type 21)
- ZFYVE9 (zinc finger FYVE-type containing 9)
- TMEM98 (transmembrane protein 98)
- CADPS2 (calcium dependent secretion activator 2)
- GPRC5B (G protein-coupled receptor class C group 5 member B)
- COL6A1 (collagen type VI alpha 1 chain)
- PCDH18 (protocadherin 18)
- GPC1 (glypican 1)
- PTPRG (protein tyrosine phosphatase receptor type G)
- SMARCA1 (SNF2 related chromatin remodeling ATPase 1)
- MPDZ (multiple PDZ domain crumbs cell polarity complex component)
- WASF3 (WASP family member 3)
- CCN1 (cellular communication network factor 1)
- SH3D19 (SH3 domain containing 19)
- RTKN (rhotekin)
- SGCB (sarcoglycan beta)
- TNS2 (tensin 2)
- LRIG3 (leucine rich repeats and immunoglobulin like domains 3)
- DAAM2 (dishevelled associated activator of morphogenesis 2)
- AGAP1 (ArfGAP with GTPase domain, ankyrin repeat and PH domain 1)
- EPB41L1 (erythrocyte membrane protein band 4.1 like 1)
- RBFOX2 (RNA binding fox-1 homolog 2)
- MAP1B (microtubule associated protein 1B)
- LAMB1 (laminin subunit beta 1)
- TMEM47 (transmembrane protein 47)
- AADAT (aminoadipate aminotransferase)
- SCARA3 (scavenger receptor class A member 3)
- FAM171A1 (family with sequence similarity 171 member A1)
- ANTXR1 (ANTXR cell adhesion molecule 1)
- SYDE1 (synapse defective Rho GTPase activating protein 1)
- FNDC4 (fibronectin type III domain containing 4)
- CEP170B (centrosomal protein 170B)
- YAP1 (Yes1 associated transcriptional regulator)
- WFS1 (wolframin ER transmembrane glycoprotein)
- HSPB8 (heat shock protein family B (small) member 8)
- SRPX (sushi repeat containing protein X-linked)
- LRP6 (LDL receptor related protein 6)
- GPC6 (glypican 6)
